# WP58 Monoamine GPCRs

Organism: Homo sapiens
Source: miEAA, miRWalk Pathways mature

microRNAs (13):
- hsa-let-7d
- hsa-miR-107
- hsa-miR-10b-5p
- hsa-miR-124-3p
- hsa-miR-192-5p
- hsa-miR-196b-5p
- hsa-miR-22-3p
- hsa-miR-26b-5p
- hsa-miR-296-3p
- hsa-miR-335-5p
- hsa-miR-484
- hsa-miR-504-5p
- hsa-miR-96-5p
